Organism: Homo sapiens
Source: miEAA, miRPathDB GO Biological process mature

microRNAs (2):
hsa-miR-4769-3p hsa-miR-4727-5p

microRNA set: vein smooth muscle contraction
